PMC3806867-pone.0077232.s004.xlsx-VENNTURE Gene List DOWN-25
Homo sapiens, Enrichr library Rummagene signatures

Study: PMC3806867
Set type: gene sets mined from supplementary tables of open-access papers
Resource: https://rummagene.com/

Labelled down (13):
- CCN1 (cellular communication network factor 1)
- CDSN (corneodesmosin)
- CHST3 (carbohydrate sulfotransferase 3)
- COL6A2 (collagen type VI alpha 2 chain)
- KRT5 (keratin 5)
- LAMB3 (laminin subunit beta 3)
- LETM2 (leucine zipper and EF-hand containing transmembrane protein 2)
- NOG (noggin)
- PLEC (plectin)
- RPS6KA4 (ribosomal protein S6 kinase A4)
- SLC16A2 (solute carrier family 16 member 2)
- TAGLN (transgelin)
- ZYX (zyxin)
